Phenotype: abnormal inhibitory synapse morphology
Species: Mus musculus
Database: Mouse Genome Informatics, Mammalian Phenotype annotations of single-gene genotypes
Description: any structural anomaly in a synapse in which an action potential in the presynaptic cell reduces the probability of an action potential occurring in the postsynaptic cell
Identifier: MP:0020358
Parent terms: is a abnormal synapse morphology

Genes whose perturbation gives this phenotype (8):
- Clstn2 (calsyntenin 2): Clstn2<tm1Amcr>/Clstn2<tm1Amcr> PMID:26171716
- Insyn1 (inhibitory synaptic factor 1): Insyn1<em1Ssod>/Insyn1<em1Ssod> PMID:31829939
- Ncoa7 (nuclear receptor coactivator 7): Ncoa7<em1Pelo>/Ncoa7<em1Pelo> PMID:33340069
- Prrt2 (proline-rich transmembrane protein 2): Prrt2<tm1a(KOMP)Wtsi>/Prrt2<tm1a(KOMP)Wtsi> PMID:28007585
- Ptprt (protein tyrosine phosphatase receptor type T): Ptprt<m1Rgsc>/Ptprt<m1Rgsc> PMID:32938684
- Snap91 (synaptosomal-associated protein 91): Snap91<tm1.1Tmar>/Snap91<tm1.1Tmar> PMID:26412491
- Susd4 (sushi domain containing 4): Susd4<tm1Lex>/Susd4<tm1Lex> PMID:32179479
- Zdhhc3 (zinc finger, DHHC domain containing 3): Zdhhc3<tm1.2Lusc>/Zdhhc3<tm1.2Lusc> PMID:27875292
